Organism: Homo sapiens
Source: ChEA3 tissue library, hematopoietic
Content: genes co-expressed with the factor in samples of this tissue

Co-expressed genes (300):
STOML3, HNRNPH1P1, DUSP12P1, CTC-312O10.2, MRPL22P1, RPL23AP84, RP11-472F19.1, RP11-351O2.2, RP11-432M8.7, RP3-474G15.1, MAJIN, EIF4EBP1P1, LIPT1P1, UGT2A2, RP3-406A7.5, TPPP2, DEPDC7, PCDH8P1, TMEM215, ANKRD66, RP11-780M14.1, HSD17B7P2, LHFPL1, DYNLL1P3, RP11-164N20.2,
DUSP18, DYNLL1P2, CHRM1, CTC-250P20.1, SRRM1P2, RBBP5, RPL7AP2, HIRAP1, KRT18P26, SDCBPP2, RP11-557C9.1, ABHD14A, TMED7-TICAM2, UQCRHP2, CDC50CP, PDE6H, MSL1, HMGB1P29, RBM48, AC011242.5, RAB5B, TRIM49, NDUFA3P2, RP11-460I13.6, RTL9,
NMD3P1, DPY19L1P2, MSH4, KIF24, HNRNPA1P19, AC098824.6, C11orf40, ZNF519P1, HMGB1P45, TRIM64, ADPGK, SERPINB4, RPL3P10, AC126544.4, HNRNPA1P20, RP11-8P13.1, DUX4L13, TRIM62, TRIM64B, EEF1A1P20, PFDN2, RP11-569G9.7, RP11-78H18.2, LMLN, AC012314.19,
TTC27, YWHAZP6, RBM48P1, RPL23AP6, XXBAC-BPG248L24.12, RP11-30B1.1, NPM1P27, CTC-503J8.2, CTD-2090I13.3, OOSP1, CTB-75G16.1, TMEM216, MRPS21P6, EXOSC4, TECRP1, RNF26, RP11-483K5.2, MTHFD2P4, HNRNPA1P53, RPL35AP35, RP11-494K3.2, CTD-2102P23.1, C11orf71, SDCBPP3, RPL3P12,
HNRNPA1P15, YWHAZP4, RP11-90O23.1, TZMP1, TRIM49C, NOMO2, HNRNPA1P67, SPINK13, AC139085.2, LIN7A, RPSAP66, COX7A2P2, ATP5MGP3, HNRNPA1P63, RPS6P22, CH17-385C13.2, MTND4P25, RPL13P2, ATAD1, AC107983.4, RP11-278C7.2, WWC2, RP11-368M16.10, MTHFD2P7, RPS4XP22,
RP11-1060J15.5, RPL21P106, CDK8, KRCC1, RTKN, FAM149B1P1, RP1-228H13.1, RPL12P15, AL590762.6, EEF1B2P7, YWHAZP2, RPSAP49, UQCRBP1, SNRPCP16, UPK3BP1, RP11-368P15.2, RABGGTA, AC016700.4, RIOX2, AL031601.5, ADORA2BP1, FTH1P21, PRG2, GABRB1, CCT6P2,
RP11-445N18.3, FBXW11P1, RP11-6L6.2, BRME1, RP11-241I20.4, TGIF1P1, RPS27P23, RP1-172N19.4, AC010153.3, MADD, AC017079.4, YWHAZP5, HNRNPA1P22, TRGJ1, TRGJ2, RP11-220D10.1, RP11-310E22.6, AC024937.4, RAB3A, RP11-690C23.3, RP11-356M20.2, HSPD1P16, PPP1R2P10, EVX2, RPL7P2,
LMO4, RPL23AP83, AC133965.1, RPSAP15, GS1-388B5.4, RPL3P7, FDPSP3, RPL15P2, OR51B5, HNRNPA1P39, RP11-93O17.1, RPL4P4, RP11-107K17.2, RP11-214N15.5, PARP4P1, HNRNPA1P12, NPM1P52, AC005077.5, ZNF862, FKBP1C, CLIC1P1, RP11-23F23.3, AC015688.3, AC006539.2, RP11-544O24.2,
REG4, RCHY1, GCSHP3, NPM1P25, RPL35AP32, REXO4, F2RL1, RPS4XP8, RP11-169K16.8, B9D1, HSP90AB2P, TNFRSF21, ZNF879, RP11-7D5.2, LARP1BP1, METTL13, RP11-147K6.1, GPHN, RP5-998G20.1, RPL4P5, KATNBL1P6, CCDC120, RPL23AP45, RPL3P8, RP11-361A21.3,
RAD17, RPS4XP11, RPL15P20, RP11-242D8.3, RPL3P3, POLHP1, ANAPC4, RP11-649E7.8, S100G, CLDN9, KCNH3, MTG1, AC108463.2, RP11-864G5.1, ANXA7, IGKV2D-38, RP11-651P23.4, SV2A, CTB-47B11.1, RP11-1365D11.1, RP11-256K7.1, RPS26P8, RP11-576N17.6, ANKRD23, TBC1D3P4,
AK4P4, RP11-341A11.3, RP11-250H24.7, MYL12BP2, EDRF1, MBLAC2, SRMP2, RP11-34E5.4, FAM209B, SRR, RP11-543P15.1, SALL4P6, KB-1907C4.2, RP13-585F24.1, AP002414.1, TRBV15, TAF4, RPL4P1, RPL21P129, MKNK2P1, RP11-45H22.1, RBAK, HNRNPA0, MIB1, RP11-307E17.11,
DBNDD2, DYNLL1P7, RP11-527L4.9, RPS27P5, RPSAP8, RBAK-RBAKDN, MFAP4, CALML4, RP11-83M16.1, CEP57L1P1, GPR180, OR1J1, PRKAA1, AK3, SMG1P6, RPL7AP66, HNRNPA1P5, RFC5, RP11-420H19.3, RPS15AP7, ISOC1, CTC-359D24.3, RPSAP4, THRAP3P1, KATNBL1P1

Transcription factor: TSHZ1 (teashirt zinc finger homeobox 1)
